Organism: Homo sapiens
Source: Enrichr library Rummagene transcription factors
Set type: gene sets mined from supplementary tables of open-access papers
Resource: https://rummagene.com/

Genes (22):
- ELK3 (ETS transcription factor ELK3)
- ELK4 (ETS transcription factor ELK4)
- ERF (ETS2 repressor factor)
- ESR1 (estrogen receptor 1)
- ESRRA (estrogen related receptor alpha)
- ESRRB (estrogen related receptor beta)
- ETS1 (ETS proto-oncogene 1, transcription factor)
- ETS2 (ETS proto-oncogene 2, transcription factor)
- ETV1 (ETS variant transcription factor 1)
- ETV4 (ETS variant transcription factor 4)
- ETV5 (ETS variant transcription factor 5)
- ETV6 (ETS variant transcription factor 6)
- FOS (Fos proto-oncogene, AP-1 transcription factor subunit)
- FOSL1 (FOS like 1, AP-1 transcription factor subunit)
- FOSL2 (FOS like 2, AP-1 transcription factor subunit)
- FOXA1 (forkhead box A1)
- FOXA2 (forkhead box A2)
- FOXA3 (forkhead box A3)
- FOXK1 (forkhead box K1)
- FOXK2 (forkhead box K2)
- FOXO4 (forkhead box O4)
- FOXP1 (forkhead box P1)

Set: PMC10327179-media-1.pdf-0-ELK1 ELK1
Study: PMC10327179
